microRNA set: cytolysis by host of symbiont cells (GO:0051838)
Species: Homo sapiens
Database: miEAA, GO Annotations indirect mature

microRNAs (103):
- hsa-let-7b-5p
- hsa-miR-1-3p
- hsa-miR-106a-3p
- hsa-miR-1206
- hsa-miR-122-3p
- hsa-miR-122-5p
- hsa-miR-1224-3p
- hsa-miR-1260a
- hsa-miR-1260b
- hsa-miR-1304-3p
- hsa-miR-1306-5p
- hsa-miR-130a-3p
- hsa-miR-130b-3p
- hsa-miR-130b-5p
- hsa-miR-1343-3p
- hsa-miR-143-5p
- hsa-miR-16-5p
- hsa-miR-1827
- hsa-miR-1915-3p
- hsa-miR-1976
- hsa-miR-2116-3p
- hsa-miR-2276-3p
- hsa-miR-23a-3p
- hsa-miR-25-5p
- hsa-miR-301a-3p
- hsa-miR-301b-3p
- hsa-miR-3120-5p
- hsa-miR-3135b
- hsa-miR-335-5p
- hsa-miR-34b-3p
- hsa-miR-3614-5p
- hsa-miR-3652
- hsa-miR-3655
- hsa-miR-3664-5p
- hsa-miR-3666
- hsa-miR-378g
- hsa-miR-3929
- hsa-miR-423-3p
- hsa-miR-4258
- hsa-miR-4279
- hsa-miR-4284
- hsa-miR-4295
- hsa-miR-4430
- hsa-miR-4437
- hsa-miR-4478
- hsa-miR-4524b-3p
- hsa-miR-454-3p
- hsa-miR-4649-3p
- hsa-miR-4674
- hsa-miR-4695-3p
- hsa-miR-4722-3p
- hsa-miR-4722-5p
- hsa-miR-4726-3p
- hsa-miR-4740-3p
- hsa-miR-4753-3p
- hsa-miR-4768-3p
- hsa-miR-4768-5p
- hsa-miR-4772-3p
- hsa-miR-4797-5p
- hsa-miR-483-3p
- hsa-miR-485-5p
- hsa-miR-493-5p
- hsa-miR-504-3p
- hsa-miR-532-3p
- hsa-miR-5698
- hsa-miR-593-3p
- hsa-miR-6499-3p
- hsa-miR-6500-3p
- hsa-miR-660-3p
- hsa-miR-662
- hsa-miR-665
- hsa-miR-6727-3p
- hsa-miR-6736-3p
- hsa-miR-6741-3p
- hsa-miR-6742-3p
- hsa-miR-6746-5p
- hsa-miR-6747-3p
- hsa-miR-6749-3p
- hsa-miR-6764-5p
- hsa-miR-6771-5p
- hsa-miR-6777-3p
- hsa-miR-6778-3p
- hsa-miR-6783-3p
- hsa-miR-6787-3p
- hsa-miR-6808-5p
- hsa-miR-6809-3p
- hsa-miR-6812-3p
- hsa-miR-6817-3p
- hsa-miR-6818-3p
- hsa-miR-6833-3p
- hsa-miR-6840-3p
- hsa-miR-6852-5p
- hsa-miR-6873-3p
- hsa-miR-6884-5p
- hsa-miR-6888-3p
- hsa-miR-6890-3p
- hsa-miR-6893-5p
- hsa-miR-6895-3p
- hsa-miR-7110-3p
- hsa-miR-7160-5p
- hsa-miR-9-5p
- hsa-miR-939-3p
- hsa-miR-940
